GO term: tachykinin receptor signaling pathway
Species: Bos taurus
Database: Gene Ontology annotations
Description: A G protein-coupled receptor signaling pathway initiated by tachykinin binding to its receptor on the surface of a target cell, and ending with the regulation of a downstream cellular process. Tachykinin is a short peptide with the terminal sequence (Phe-X-Gly-Leu-Met-NH2).
Identifier: GO:0007217
Synonyms: tachykinin signalling pathway
Parent terms: is a G protein-coupled receptor signaling pathway
Child terms with annotated genes: phospholipase C-activating tachykinin receptor signaling pathway (4)
Aspect: biological process
Evidence codes: IBA biological aspect of ancestor; IEA electronic annotation

Genes annotated directly (4):
- GRK2 (G protein-coupled receptor kinase 2): involved in, IEA
- TAC1 (tachykinin precursor 1): involved in, IEA; IBA
- TAC3 (tachykinin precursor 3): involved in, IEA
- TACR1 (tachykinin receptor 1): involved in, IEA

Further genes annotated to more specific terms (3):
TACR3, GNAQ, TACR2
